GO term: N-acetylglucosamine 6-O-sulfotransferase activity
Species: Xenopus tropicalis
Database: Gene Ontology annotations
Description: Catalysis of the reaction: 3'-phosphoadenosine 5'-phosphosulfate + N-acetyl-D-glucosamine = adenosine 3',5'-bisphosphate + N-acetyl-D-glucosamine 6-sulfate.
Identifier: GO:0001517
Synonyms: N-acetylglucosamine 6-O-sulphotransferase activity
Parent terms: is a sulfotransferase activity
Aspect: molecular function
Evidence codes: IBA biological aspect of ancestor; IEA electronic annotation

Genes annotated directly (2):
- chst5 (carbohydrate (N-acetylglucosamine 6-O) sulfotransferase 5): enables, IEA; IBA
- chst6 (carbohydrate (N-acetylglucosamine 6-O) sulfotransferase 6): enables, IEA; IBA

Genes annotated directly: enables, IBA (6):
chst1l, chst7, chst4, chst3, chst2, chst1
